neuronal ceroid lipofuscinosis 6A
Homo sapiens, Alliance of Genome Resources disease annotations

A neuronal ceroid lipofuscinosis that is characterized by progressive decline of neurologic function, including visual deterioration in most, cognitive impairment, loss of motor function, and seizures and has material basis in homozygous mutation in the CLN6 gene on chromosome 15q21-q23.

Identifier: DOID:0110729
Synonyms: CLN6; CLN6A; neuronal ceroid lipofuscinosis 6; neuronal ceroid lipofuscinosis 6 variable age of onset
Parent terms: is a autosomal recessive disease; is a neuronal ceroid lipofuscinosis
Evidence codes: IAGP association of genotype and phenotype; IEA electronic annotation

Associated genes (1):
- CLN6 (CLN6 transmembrane ER protein): implicated, IAGP | implicated via orthology, IEA based on Cln6 (Mmu)
